mRNA cleavage and polyadenylation specificity factor complex
Rattus norvegicus, Gene Ontology annotations

A multisubunit complex that binds to the canonical AAUAAA hexamer and to U-rich upstream sequence elements on the pre-mRNA, thereby stimulating the otherwise weakly active and nonspecific polymerase to elongate efficiently RNAs containing a poly(A) signal.

Identifier: GO:0005847
Parent terms: is a mRNA cleavage factor complex
Aspect: cellular component
Evidence codes: IBA biological aspect of ancestor; IEA electronic annotation; ISO sequence orthology; ISS sequence or structural similarity

Genes annotated directly (17):
- Cpsf1 (cleavage and polyadenylation specific factor 1): part of, IBA; IEA; ISO
- Cpsf2 (cleavage and polyadenylation specific factor 2): part of, IEA; ISO
- Cpsf3 (cleavage and polyadenylation specific factor 3): part of, IEA; ISO
- Cpsf4 (cleavage and polyadenylation specific factor 4): part of, ISS; IBA; ISO
- Cpsf4l (cleavage and polyadenylation specific factor 4-like): part of, IEA
- Cpsf4l2 (cleavage and polyadenylation specific factor 4 like 2): part of, IBA; IEA
- Cpsf6 (cleavage and polyadenylation specific factor 6): part of, IBA; ISO
- Cpsf7 (cleavage and polyadenylation specific factor 7): part of, IBA; ISO
- Csnk1a1 (casein kinase 1, alpha 1): colocalizes with, ISS | part of, ISO
- Cstf2 (cleavage stimulation factor subunit 2): part of, IBA; IEA; ISO
- Fip1l1 (factor interacting with PAPOLA and CPSF1): part of, IBA; ISO
- Nudt21 (nudix hydrolase 21): part of, ISO
- Ssu72 (SSU72 homolog, RNA polymerase II CTD phosphatase): part of, IBA
- Sympk (symplekin scaffold protein): part of, ISO
- Tut1 (terminal uridylyl transferase 1, U6 snRNA-specific): colocalizes with, IEA | part of, ISS; ISO
- Wdr33 (WD repeat domain 33): part of, ISO
- Zc3h3 (zinc finger CCCH type containing 3): part of, IEA; ISO
